# protease binding (GO:0002020)

Organism: Caenorhabditis elegans
Source: WormEnrichr library GO Molecular Function AutoRIF
Set type: genes linked to the term through PubMed papers that mention both

Genes (44):
asp-4, casy-1, cav-2, ced-3, ced-4, ced-7, ced-9, cep-1, cgh-1, clp-9, daf-16, daf-2, dpy-31, egl-1, emb-9, fbl-1, gld-1, gon-1, hmgs-1, hmp-2, hmr-1, mex-3, nlg-1, nrx-1, odr-8,
pqm-1, puf-8, sir-2.1, skn-1, smo-1, sup-17, svh-2, tra-3, tsp-12, tsp-14, ttr-11, ulp-1, ulp-2, ulp-4, unc-2, unc-36, unc-40, unc-60, W07B8.4
